Organism: Homo sapiens
Source: Harmonizome dataset Pathway Commons Protein-Protein Interactions
Set type: interacting protein
Association: protein-protein associations from low-throughput or high-throughput protein-protein interaction data
Measurement: association by data aggregation

Genes (8):
- ALG10 (ALG10 alpha-1,2-glucosyltransferase)
- CALM1 (calmodulin 1)
- KCNB1 (potassium voltage-gated channel subfamily B member 1)
- KCNC1 (potassium voltage-gated channel subfamily C member 1)
- KCNF1 (potassium voltage-gated channel modifier subfamily F member 1)
- KCNH5 (potassium voltage-gated channel subfamily H member 5)
- RAB11A (RAB11A, member RAS oncogene family)
- RABEP1 (rabaptin, RAB GTPase binding effector protein 1)

Gene list: KCNH1
potassium channel, voltage gated eag related subfamily H, member 1. Voltage-gated potassium (Kv) channels represent the most complex class of voltage-gated ion channels from both functional and structural standpoints. Their diverse functions include regulating neurotransmitter release, heart rate, insulin secretion, neuronal excitability, epithelial electrolyte transport, smooth muscle contraction, and cell volume. This gene encodes a member of the potassium channel, voltage-gated, subfamily H. This member is a pore-forming (alpha) subunit of a voltage-gated non-inactivating delayed rectifier potassium channel. It is activated at the onset of myoblast differentiation. The gene is highly expressed in brain and in myoblasts. Overexpression of the gene may confer a growth advantage to cancer cells and favor tumor cell proliferation. Alternative splicing of this gene results in two transcript variants encoding distinct isoforms. [provided by RefSeq, Jul 2008] (NCBI Entrez Gene Database, 3756)
Link: http://www.ncbi.nlm.nih.gov/gene/3756
